Set: TNFR/NGFR cysteine-rich region
Species: Homo sapiens
Database: Harmonizome dataset InterPro Predicted Protein Domain Annotations
Link: https://www.ebi.ac.uk/interpro/entry/IPR001368
Set type: protein domain
Association: protein-protein domain associations by sequence similarity to domain signatures
Measurement: association by computational motif search

Genes (28):
- CD27 (CD27 molecule)
- CD40 (CD40 molecule)
- CELSR2 (cadherin EGF LAG seven-pass G-type receptor 2)
- EDA2R (ectodysplasin A2 receptor)
- FAS (Fas cell surface death receptor)
- LAMA5 (laminin subunit alpha 5)
- LTBR (lymphotoxin beta receptor)
- MEGF9 (multiple EGF like domains 9)
- MT1HL1 (metallothionein 1H like 1)
- NGFR (nerve growth factor receptor)
- RELT (RELT TNF receptor)
- TNFRSF10A (TNF receptor superfamily member 10a)
- TNFRSF10B (TNF receptor superfamily member 10b)
- TNFRSF10C (TNF receptor superfamily member 10c)
- TNFRSF10D (TNF receptor superfamily member 10d)
- TNFRSF11A (TNF receptor superfamily member 11a)
- TNFRSF11B (TNF receptor superfamily member 11b)
- TNFRSF14 (TNF receptor superfamily member 14)
- TNFRSF18 (TNF receptor superfamily member 18)
- TNFRSF19 (TNF receptor superfamily member 19)
- TNFRSF1A (TNF receptor superfamily member 1A)
- TNFRSF1B (TNF receptor superfamily member 1B)
- TNFRSF21 (TNF receptor superfamily member 21)
- TNFRSF25 (TNF receptor superfamily member 25)
- TNFRSF4 (TNF receptor superfamily member 4)
- TNFRSF6B (TNF receptor superfamily member 6b)
- TNFRSF8 (TNF receptor superfamily member 8)
- TNFRSF9 (TNF receptor superfamily member 9)
